Organism: Mus musculus
Source: MSigDB 2026.2.Mm, GO biological process

Members (375):
Ada, Adamts18, Adcy6, Adgrg1, Adm, Adm2, Adora1, Adora2a, Adora3, Adra2a, Adra2b, Adra2c, Adrb1, Adrb2, Adtrp, Afap1, Agr2, Akap11, Akr1b1, Alox12, Alox12b, Angpt1, Angpt2, Angpt4, Angptl1,
Angptl2, Angptl4, Angptl6, Angptl7, Ano1, Ano6, Anxa2, Anxa5, Anxa7, Ap3b1, Apln, Aplnr, Apoe, Apoh, Aprt, Aqp1, Aqp2, Aqp3, Aqp4, Aqp5, Aqp6, Aqp7, Atg5, Atg7, Atp2b2,
Atp6v1b1, Atp7b, Avp, Avpr2, Axl, Bloc1s3, Bloc1s4, Bloc1s6, Bpifa1, Bpifa5, Btc, C1galt1c1, C1qtnf1, Cad, Cav1, Cck, Ccnd1, Cd36, Cd40lg, Cd9, Cdo1, Ceacam1, Cel, Cela2a, Celsr2,
Cfh, Cfhr1, Cfhr2, Cfhr4, Cftr, Chrm1, Chrm3, Chuk, Clcnka, Cmtm6, Comp, Copa, Cpb2, Creb1, Csn1s1, Csn2, Csn3, Ctns, Ctsg, Cyba, Drd2, Dtnbp1, Edn1, Ednrb, Egfr,
Eif2ak3, Emilin1, Emilin2, Enpp1, Enpp4, Entpd1, Entpd2, Ephb2, Erbb4, Evl, Ext1, Ext2, F10, F11, F11r, F12, F13a1, F13b, F2, F2r, F2rl1, F2rl2, F2rl3, F3, F5,
F7, F8, F9, Fbln1, Fcer1g, Fermt3, Fga, Fgb, Fgf10, Fgg, Fgl1, Fgl2, Flna, Fn1, Fosl2, Foxa2, Foxb1, Fundc2, Fzd6, Gas6, Gata1, Ghrhr, Gja1, Gla, Gna13,
Gnai2, Gnaq, Gnas, Gp1ba, Gp1bb, Gp5, Gp6, Gp9, Gpat4, Guca2b, Has2, Heg1, Hgfac, Hif1a, Hk2, Hnf4a, Hps1, Hps4, Hps5, Hps6, Hpse, Hrg, Htr2a, Htr4, Hyal2,
Il6, Il6ra, Inpp5k, Itgb3, Itpr3, Jak2, Kalrn, Kcnma1, Kcnn4, Klkb1, Kng1, Kng2, Lilrb4a, Lnpk, Lyn, Lyst, Madd, Map1lc3b, Med1, Mertk, Mfsd2b, Mllt6, Mmp13, Mmrn1, Mpig6b,
mt-Co2, Muc2, Nbeal2, Ncoa1, Negr1, Neurl1a, Neurog1, Nfat5, Nfe2l2, Nkx2-3, Nlrp6, Nme1, Nppb, Npr3, Nr1h2, Nr1h3, Oas2, Oprk1, Oprl1, Oxt, Oxtr, P2rx1, P2ry1, P2ry12, P2ry2,
Papss2, Pdgfa, Pdgfb, Pdgfra, Pdia2, Pdia3, Pdia4, Pdia6, Pdpn, Pdss2, Pear1, Pf4, Pik3cb, Pip5k1c, Pla2g4a, Plat, Plau, Plaur, Plek, Plg, Ppara, Ppia, Ppp3ca, Prdx2, Prickle1,
Prkca, Prkcd, Prkce, Prkcq, Prkg1, Prl, Prl2a1, Prl2b1, Prl2c1, Prl2c2, Prl2c3, Prl2c5, Prl3b1, Prl3c1, Prl3d1, Prl3d2, Prl4a1, Prl5a1, Prl6a1, Prl7a1, Prl7a2, Prl7b1, Prl7c1, Prl7d1, Prl8a6,
Prl8a8, Prl8a9, Prlr, Proc, Proz, Psg23, Ptger1, Ptger2, Ptger3, Ptger4, Ptpn6, Ptprj, Rab14, Rab27a, Rap2b, Rasa3, Rplp0, S100a9, Scnn1a, Scnn1b, Scnn1g, Sct, Sctr, Selp, Serpina10,
Serpinc1, Serpind1, Serpine1, Serpine2, Serpinf2, Sh2b3, Shh, Slc22a4, Slc29a1, Slc4a1, Slc4a5, Slc4a9, Slc5a2, Slc6a3, Slc6a4, Slc7a11, Socs2, Src, Srf, St3gal4, Stat5a, Stat5b, Stk39, Stxbp1, Stxbp3,
Svep1, Syk, Sytl2, Tac4, Tbxa2r, Tec, Tfpi, Thbd, Thbs1, Tifab, Tlr4, Tmprss6, Tmx1, Tph1, Tpsab1, Traf3ip2, Treml1, Trp73, Trpc1, Trpv1, Trpv4, Trpv5, Tspan18, Tspan32, Tspan8,
Tspan9, Tubb1, Tyro3, Ubash3b, Umod, Uprt, Usf2, Uts2, Uts2r, Vamp8, Vdr, Vegfa, Vkorc1, Vps33b, Vtn, Vwf, Wfs1, Wnk1, Wnk3, Wnk4, Wnt3a, Xbp1, Xdh, Zbtb7b, Zfp385a

Gene list: GOBP_REGULATION_OF_BODY_FLUID_LEVELS
regulation of body fluid levels
Exact source: GO:0050878
